icosanoid secretion
Homo sapiens, Harmonizome dataset GO Biological Process Annotations 2015

The controlled release of icosanoids, any of a group of C20 polyunsaturated fatty acids from a cell or a tissue. (Gene Ontology, GO_0032309)

Link: http://amigo.geneontology.org/amigo/term/GO:0032309
Set type: biological process

Genes (14):
PLA2G5 ACE DRD4 PLA2G4A PLA2G1B KISS1R DRD3 BDKRB2 DRD2 NMUR2 PNPLA8 ANXA1 PLA2G4F NMB
